Organism: Homo sapiens
Source: DISEASES (Jensen lab), knowledge channel; confidence from 1 to 5

Genes annotated directly (1):
- ADGRE2 (adhesion G protein-coupled receptor E2): confidence 5, MedlinePlus

Term: ICD10:L50
